Organism: Xenopus tropicalis
Source: Gene Ontology annotations
Aspect: biological process
Evidence codes: IBA biological aspect of ancestor

Genes annotated directly (3):
- bicd1 (BICD cargo adaptor 1): involved in, IBA
- bicd2 (bicaudal D homolog 2): involved in, IBA
- bicd2l (BICD cargo adaptor 2 like): involved in, IBA

Further genes annotated to more specific terms (6):
ccdc68, cep19, nin, ninl, pcm1, tuft1

GO term: microtubule anchoring at microtubule organizing center
Any process in which a microtubule is maintained in a specific location in a cell by attachment to a microtubule organizing center.
Identifier: GO:0072393
Synonyms: microtubule anchoring at microtubule organising centre; microtubule anchoring at MTOC
Parent terms: is a microtubule anchoring
Child terms with annotated genes: microtubule anchoring at centrosome (6)
